Relations of Homo sapiens ANP32D in MSigDB transcription factor motif sets, through Pathway Commons

ANP32D has its expression controlled by CDX2; FOXJ2; MECOM; MEF2A; NF1; NR3C1.